Disease: AGAT deficiency
Species: Homo sapiens
Database: Alliance of Genome Resources disease annotations
Description: An amino acid metabolic disorder that has material basis in a mutation in the GATM gene resulting in deficiency of arginine:glycine amidinotransferase which then limits creatine synthesis.
Identifier: DOID:0050712
Synonyms: arginine:glycine amidinotransferase deficiency; CCDS3; cerebral creatine deficiency syndrome 3; creatine deficiency syndrome due to AGAT deficiency; GATM deficiency; L-Arginine:Glycine Aminidotransferase Deficiency
Parent terms: is a autosomal recessive disease; is a cerebral creatine deficiency syndrome; is a intellectual disability; is a Developmental Disabilities; is a speech disorder
Evidence codes: IAGP association of genotype and phenotype

Associated genes (1):
- GATM (glycine amidinotransferase): implicated, IAGP
